Organism: Homo sapiens
Source: Enrichr library DSigDB
Set type: genes related to a drug: targets, kinase assay hits, perturbation signatures and literature links
Resource: http://tanlab.ucdenver.edu/DSigDB/DSigDBv1.0/

Genes (42):
NR6A1, NR3C1, NR1I3, CYP2C9, NR5A2, NR5A1, NR1H4, NR1I2, ESRRB, PTGER2, DUSP1, KAT2A, NR2C1, NR2F6, USP1, RARG, THRA, ESRRA, PPARD, NR4A2, NR3C2, NFE2L2, PPARG, ABCB1, RXRA,
AHR, HNF4A, NR1H3, NR1H2, HSPB1, HIF1A, NR4A1, AR, ESRRG, RARA, RARB, CFTR, VDR, EHMT2, RXRG, ESR1, NR0B1

Gene set: Retinoic acid TTD 00010557
